Organism: Canis lupus familiaris
Source: Gene Ontology annotations
Aspect: cellular component
Evidence codes: IEA electronic annotation

Genes annotated directly (3):
- IL13RA1: part of, IEA
- IL2RG: part of, IEA
- IL4R: part of, IEA

GO term: interleukin-4 receptor complex
A protein complex that binds interleukin-4 (IL-4) and consists of an alpha chain that binds IL-4 with high affinity and a gamma common chain that also forms part of the interleukin-2 receptor.
Identifier: GO:0016516
Synonyms: IL-4 receptor complex
Parent terms: is a plasma membrane signaling receptor complex
